Organism: Homo sapiens
Source: Enrichr library Rummagene kinases
Set type: gene sets mined from supplementary tables of open-access papers
Resource: https://rummagene.com/

Genes (47):
ACP7, ACTN4, AKT2, CAPN12, DLL3, DYRK1B, ECH1, EID2, EID2B, EIF3K, FBL, FBXO17, FBXO27, FCGBP, GMFG, HNRNPL, IFNL1, IFNL2, IFNL3, LGALS4, LGALS7, LGALS7B, LRFN1, MAP3K10, MAP4K1,
MED29, MRPS12, NCCRP1, NFKBIB, PAF1, PAK4, PLEKHG2, PSMC4, RINL, RPS16, RYR1, SAMD4B, SARS2, SELENOV, SIRT2, SUPT5H, SYCN, TIMM50, TTC9B, ZFP36, ZNF780A, ZNF780B

Gene list: PMC5189935-pmed.1002201.s013.xlsx-HR-HER2- Amplification-19Q13 2 ERBB2
Study: PMC5189935
